GO term: tumor necrosis factor receptor binding
Species: Homo sapiens
Database: Gene Ontology annotations
Description: Binding to a tumor necrosis factor receptor.
Identifier: GO:0005164
Synonyms: TNF receptor binding
Parent terms: is a tumor necrosis factor receptor superfamily binding
Aspect: molecular function
Evidence codes: IBA biological aspect of ancestor; IDA direct assay; IEA electronic annotation; IPI physical interaction; NAS non-traceable author statement

Genes annotated directly (10):
- BABAM2 (BRISC and BRCA1 A complex member 2): enables, IDA PMID:15465831; IEA
- STAT1 (signal transducer and activator of transcription 1): enables, IPI with TNFRSF1A PMID:10848577; IPI with TNFRSF1B PMID:10848577
- TNF (tumor necrosis factor): enables, IDA PMID:14512626; IPI with TNFRSF1A, TNFRSF1B PMID:9435233; IEA
- TNFSF11 (TNF superfamily member 11): enables, NAS PMID:9312132; NAS PMID:9367155; IEA
- TRAF1 (TNF receptor associated factor 1): enables, IPI with TNFRSF12A PMID:11728344; IEA; IBA
- TRAF2 (TNF receptor associated factor 2): enables, IPI with NGFR PMID:11279055; IPI with TNFRSF1B PMID:11279055; IPI with CD40 PMID:11279055; IPI with LTBR PMID:11279055; 4 more
- TRAF3 (TNF receptor associated factor 3): enables, IPI with TNFRSF12A PMID:11728344; IEA
- TRAF4 (TNF receptor associated factor 4): enables, IPI with TNFRSF12A PMID:11728344
- TRAP1 (TNF receptor associated protein 1): enables, NAS PMID:7876093
- TRIM37 (tripartite motif containing 37): enables, IPI with NGFR PMID:11279055; IPI with TNFRSF1B PMID:11279055; IPI with CD40 PMID:11279055; IPI with LTBR PMID:11279055; 1 more

Genes annotated directly: enables, IEA (19):
TNFSF4, EDA, TRAF5, TNFSF8, TNFSF13B, TNFSF14, TNFSF10, TNFSF9, CD40LG, LTA, TNFSF18, CD70, LTB, SIVA1, TRAF6, FASLG, TNFSF13, TNFSF15, TNFSF12

Complexes and other annotated entities (2):
- Transmembrane tumor necrosis factor complex: enables, IDA PMID:2551905
- Soluble tumor necrosis factor complex: enables, IDA PMID:2551905
